# autosomal recessive cutis laxa type IC

Organism: Rattus norvegicus
Source: Alliance of Genome Resources disease annotations
Evidence codes: IEA electronic annotation

A autosomal recessive cutis laxa type I that has material basis in homozygous or compound heterozygous mutation in the LTBP4 gene on chromosome 19q13.

Associated genes (1):
- Ltbp4 (latent transforming growth factor beta binding protein 4): implicated via orthology, IEA based on LTBP4 (Hsa)

Identifier: DOID:0070139
Synonyms: ARCL1C; autosomal recessive cutis laxa type 1C; cutis laxa with severe pulmonary, gastrointestinal, and urinary abnormalities; cutis laxa with severe pulmonary, gastrointestinal and urinary anomalies; LTBP4-RELATED CONDITION; LTBP4-related disorders
Parent terms: is a autosomal recessive cutis laxa type I; is a cartilage disease; is a respiratory system disease; is a urinary system disease; is a gastrointestinal system disease
